microRNA set: transcription coactivator activity (GO:0003713) (part 1 of 2)
Species: Homo sapiens
Database: miEAA, GO Annotations indirect mature

microRNAs (1953):
hsa-miR-374a-3p, hsa-miR-4795-3p, hsa-miR-484, hsa-miR-4722-5p, hsa-miR-489-3p, hsa-miR-4659b-3p, hsa-miR-4297, hsa-miR-3621, hsa-miR-3184-5p, hsa-miR-6870-5p, hsa-miR-1236-3p, hsa-miR-4272, hsa-miR-384, hsa-miR-19a-5p, hsa-miR-6790-3p, hsa-miR-3613-3p, hsa-miR-3140-3p, hsa-miR-219a-1-3p, hsa-miR-7159-3p, hsa-miR-5695, hsa-miR-6088, hsa-miR-331-5p, hsa-miR-4426, hsa-miR-2909, hsa-miR-4708-3p,
hsa-miR-302d-3p, hsa-miR-372-5p, hsa-miR-1295b-5p, hsa-miR-5700, hsa-miR-509-5p, hsa-miR-211-5p, hsa-miR-548at-3p, hsa-miR-4786-5p, hsa-miR-3121-3p, hsa-miR-1267, hsa-miR-4295, hsa-miR-5591-5p, hsa-miR-676-3p, hsa-miR-3118, hsa-miR-208a-3p, hsa-miR-6788-5p, hsa-miR-4537, hsa-miR-4456, hsa-miR-6854-5p, hsa-miR-371b-5p, hsa-miR-550a-3-5p, hsa-miR-601, hsa-miR-3176, hsa-miR-512-3p, hsa-miR-1273h-5p,
hsa-miR-1911-3p, hsa-miR-143-3p, hsa-miR-522-5p, hsa-miR-185-3p, hsa-miR-4492, hsa-miR-6783-3p, hsa-miR-4673, hsa-miR-6735-5p, hsa-miR-660-3p, hsa-miR-3182, hsa-miR-203a-5p, hsa-miR-6741-5p, hsa-miR-8086, hsa-miR-3151-5p, hsa-miR-548ay-5p, hsa-miR-6877-5p, hsa-miR-4726-5p, hsa-miR-570-3p, hsa-miR-6751-3p, hsa-miR-6080, hsa-miR-4707-5p, hsa-miR-5189-3p, hsa-miR-3165, hsa-miR-4470, hsa-miR-2113,
hsa-miR-628-5p, hsa-miR-200a-3p, hsa-miR-6514-3p, hsa-miR-5589-5p, hsa-miR-4511, hsa-miR-367-5p, hsa-miR-205-5p, hsa-miR-450b-5p, hsa-miR-30b-3p, hsa-miR-6818-3p, hsa-miR-6812-3p, hsa-miR-29b-2-5p, hsa-miR-511-3p, hsa-miR-367-3p, hsa-miR-5007-5p, hsa-miR-376a-5p, hsa-miR-92a-1-5p, hsa-miR-8066, hsa-miR-34a-3p, hsa-miR-758-3p, hsa-miR-3925-5p, hsa-miR-3135a, hsa-miR-548m, hsa-miR-4755-5p, hsa-miR-4717-5p,
hsa-miR-365a-3p, hsa-miR-6834-5p, hsa-miR-7151-5p, hsa-miR-4738-5p, hsa-miR-6746-5p, hsa-miR-3662, hsa-miR-153-5p, hsa-miR-323a-5p, hsa-miR-4789-3p, hsa-miR-3934-5p, hsa-miR-6882-5p, hsa-miR-4495, hsa-miR-3652, hsa-miR-3928-5p, hsa-miR-6746-3p, hsa-miR-302a-3p, hsa-miR-3619-5p, hsa-miR-6076, hsa-miR-181b-2-3p, hsa-miR-548ba, hsa-miR-6889-5p, hsa-miR-3529-5p, hsa-miR-4764-3p, hsa-miR-548ah-3p, hsa-miR-200a-5p,
hsa-miR-651-3p, hsa-miR-5187-3p, hsa-miR-6871-3p, hsa-miR-3606-3p, hsa-miR-30a-5p, hsa-miR-4742-5p, hsa-miR-4648, hsa-miR-6505-5p, hsa-miR-937-5p, hsa-miR-7977, hsa-miR-4785, hsa-miR-424-3p, hsa-miR-32-3p, hsa-miR-6726-5p, hsa-miR-548ar-5p, hsa-miR-548d-5p, hsa-miR-593-5p, hsa-let-7g-5p, hsa-miR-4327, hsa-miR-1255b-5p, hsa-miR-34b-3p, hsa-miR-4540, hsa-miR-7-1-3p, hsa-miR-3198, hsa-miR-6893-5p,
hsa-miR-1912-3p, hsa-miR-365a-5p, hsa-miR-4793-3p, hsa-miR-4662a-5p, hsa-miR-6799-3p, hsa-miR-6845-5p, hsa-miR-5681a, hsa-miR-4330, hsa-miR-8052, hsa-miR-520c-3p, hsa-miR-588, hsa-miR-187-5p, hsa-miR-106a-3p, hsa-miR-664b-3p, hsa-miR-619-5p, hsa-miR-8059, hsa-miR-8053, hsa-miR-5682, hsa-miR-3929, hsa-miR-651-5p, hsa-miR-1234-3p, hsa-miR-653-5p, hsa-miR-608, hsa-miR-6816-3p, hsa-miR-5696,
hsa-miR-7974, hsa-miR-3160-5p, hsa-miR-6758-3p, hsa-miR-324-3p, hsa-miR-4725-3p, hsa-miR-4731-5p, hsa-miR-3677-5p, hsa-miR-323b-3p, hsa-miR-744-3p, hsa-miR-130a-5p, hsa-miR-4453, hsa-miR-3928-3p, hsa-miR-4747-3p, hsa-miR-1200, hsa-miR-510-5p, hsa-miR-5000-5p, hsa-miR-4254, hsa-miR-4789-5p, hsa-miR-5680, hsa-miR-5698, hsa-miR-6512-5p, hsa-miR-223-5p, hsa-miR-5008-5p, hsa-miR-6866-3p, hsa-miR-6732-5p,
hsa-miR-4458, hsa-miR-7515, hsa-miR-185-5p, hsa-miR-6893-3p, hsa-miR-4275, hsa-miR-548bb-5p, hsa-miR-4717-3p, hsa-miR-4732-3p, hsa-miR-92a-3p, hsa-miR-339-5p, hsa-miR-300, hsa-miR-221-3p, hsa-miR-520e-3p, hsa-miR-4282, hsa-miR-3945, hsa-miR-6820-3p, hsa-miR-570-5p, hsa-miR-4318, hsa-miR-6779-3p, hsa-miR-3659, hsa-miR-6796-5p, hsa-miR-340-5p, hsa-miR-548ae-3p, hsa-miR-93-5p, hsa-miR-4483,
hsa-miR-3614-5p, hsa-miR-519d-3p, hsa-miR-4784, hsa-miR-3189-5p, hsa-miR-1228-5p, hsa-miR-766-3p, hsa-let-7c-5p, hsa-miR-891b, hsa-miR-892b, hsa-miR-4703-5p, hsa-miR-6716-5p, hsa-miR-4795-5p, hsa-miR-620, hsa-miR-4711-5p, hsa-miR-449b-5p, hsa-miR-1180-5p, hsa-miR-1284, hsa-miR-3682-3p, hsa-miR-6867-5p, hsa-miR-6749-5p, hsa-miR-4662b, hsa-miR-4435, hsa-miR-3689a-5p, hsa-miR-4749-3p, hsa-miR-4273,
hsa-miR-6769a-3p, hsa-miR-4308, hsa-miR-302d-5p, hsa-miR-764, hsa-miR-4289, hsa-miR-23b-3p, hsa-miR-7854-3p, hsa-miR-597-3p, hsa-miR-4750-3p, hsa-miR-6879-5p, hsa-miR-30e-3p, hsa-miR-4433b-5p, hsa-miR-4520-3p, hsa-miR-3065-3p, hsa-miR-6510-5p, hsa-miR-5010-5p, hsa-miR-6883-3p, hsa-miR-548u, hsa-let-7d-5p, hsa-miR-7156-5p, hsa-miR-3177-5p, hsa-miR-573, hsa-miR-3913-3p, hsa-miR-6815-3p, hsa-miR-7157-5p,
hsa-miR-4641, hsa-miR-6875-5p, hsa-miR-4722-3p, hsa-miR-4750-5p, hsa-miR-4644, hsa-miR-208a-5p, hsa-miR-6719-3p, hsa-miR-330-5p, hsa-miR-210-3p, hsa-miR-374b-5p, hsa-miR-548o-5p, hsa-miR-5692b, hsa-miR-3180-5p, hsa-miR-629-3p, hsa-miR-548ay-3p, hsa-miR-6755-5p, hsa-miR-3616-3p, hsa-miR-1247-3p, hsa-miR-6789-5p, hsa-miR-6836-5p, hsa-miR-6511a-3p, hsa-miR-361-3p, hsa-miR-1252-3p, hsa-miR-7152-5p, hsa-miR-670-5p,
hsa-miR-3183, hsa-miR-34c-3p, hsa-miR-221-5p, hsa-miR-1296-3p, hsa-miR-6511a-5p, hsa-miR-1184, hsa-miR-548y, hsa-miR-504-3p, hsa-miR-4659a-5p, hsa-miR-2116-5p, hsa-miR-4725-5p, hsa-miR-1249-5p, hsa-miR-519c-3p, hsa-miR-1587, hsa-miR-6808-3p, hsa-miR-1236-5p, hsa-miR-6895-3p, hsa-miR-197-3p, hsa-miR-6733-5p, hsa-miR-580-5p, hsa-miR-4317, hsa-miR-5089-5p, hsa-miR-6857-3p, hsa-miR-942-5p, hsa-miR-4706,
hsa-miR-6793-5p, hsa-miR-320c, hsa-miR-590-3p, hsa-miR-1275, hsa-miR-8081, hsa-miR-892c-5p, hsa-miR-6807-5p, hsa-miR-3180-3p, hsa-miR-4753-3p, hsa-miR-152-5p, hsa-miR-877-5p, hsa-miR-4709-5p, hsa-miR-16-2-3p, hsa-miR-6752-3p, hsa-miR-4691-3p, hsa-miR-578, hsa-miR-3185, hsa-miR-4423-5p, hsa-miR-4710, hsa-miR-486-5p, hsa-miR-4758-3p, hsa-miR-520g-5p, hsa-miR-128-3p, hsa-miR-194-3p, hsa-miR-6794-5p,
hsa-miR-6858-5p, hsa-miR-6744-5p, hsa-miR-654-5p, hsa-miR-146a-3p, hsa-miR-3127-3p, hsa-miR-555, hsa-miR-3650, hsa-miR-589-3p, hsa-miR-4469, hsa-miR-6756-5p, hsa-miR-4655-5p, hsa-miR-6079, hsa-miR-3622b-3p, hsa-miR-556-3p, hsa-miR-514a-3p, hsa-miR-512-5p, hsa-miR-6832-5p, hsa-miR-6772-5p, hsa-miR-3163, hsa-miR-7162-5p, hsa-miR-4259, hsa-miR-526b-3p, hsa-miR-3927-5p, hsa-miR-6759-3p, hsa-miR-4436b-3p,
hsa-miR-4793-5p, hsa-miR-634, hsa-miR-5001-3p, hsa-miR-5591-3p, hsa-miR-6512-3p, hsa-miR-6779-5p, hsa-miR-199a-3p, hsa-miR-4260, hsa-miR-23a-5p, hsa-miR-6769b-3p, hsa-miR-6815-5p, hsa-miR-320b, hsa-miR-665, hsa-miR-1277-5p, hsa-miR-142-5p, hsa-miR-4278, hsa-miR-1915-3p, hsa-miR-643, hsa-miR-223-3p, hsa-miR-18b-5p, hsa-miR-6790-5p, hsa-miR-5588-3p, hsa-miR-4286, hsa-miR-4764-5p, hsa-miR-7154-3p,
hsa-miR-195-3p, hsa-miR-602, hsa-miR-4526, hsa-miR-6787-3p, hsa-miR-3137, hsa-miR-4258, hsa-miR-4695-5p, hsa-miR-1264, hsa-miR-520c-5p, hsa-miR-5196-5p, hsa-miR-548j-5p, hsa-miR-3149, hsa-miR-8061, hsa-miR-21-5p, hsa-miR-4735-3p, hsa-miR-4645-5p, hsa-miR-4513, hsa-miR-4682, hsa-miR-92b-3p, hsa-miR-4490, hsa-miR-503-5p, hsa-miR-140-3p, hsa-miR-6747-3p, hsa-miR-3190-5p, hsa-miR-3664-5p,
hsa-miR-1182, hsa-miR-8080, hsa-miR-637, hsa-miR-2681-5p, hsa-miR-4728-5p, hsa-miR-527, hsa-miR-23c, hsa-miR-151a-3p, hsa-miR-3150b-3p, hsa-miR-6834-3p, hsa-miR-3681-5p, hsa-miR-567, hsa-miR-421, hsa-miR-6731-3p, hsa-miR-27b-5p, hsa-miR-33a-5p, hsa-miR-500a-3p, hsa-miR-4774-5p, hsa-miR-4681, hsa-miR-4535, hsa-miR-3188, hsa-miR-4524b-3p, hsa-miR-4802-5p, hsa-miR-548aw, hsa-miR-940,
hsa-miR-96-5p, hsa-miR-6508-3p, hsa-miR-186-5p, hsa-miR-6809-5p, hsa-miR-4505, hsa-miR-658, hsa-miR-6855-3p, hsa-miR-769-5p, hsa-miR-4307, hsa-miR-6864-5p, hsa-miR-6846-5p, hsa-miR-548ak, hsa-miR-197-5p, hsa-miR-675-5p, hsa-miR-1224-5p, hsa-miR-5572, hsa-miR-3622b-5p, hsa-miR-6715a-3p, hsa-miR-4712-3p, hsa-miR-4270, hsa-miR-4660, hsa-miR-5190, hsa-miR-222-3p, hsa-miR-377-5p, hsa-miR-4271,
hsa-miR-3187-5p, hsa-miR-876-3p, hsa-miR-607, hsa-miR-30c-5p, hsa-miR-1304-3p, hsa-miR-3919, hsa-miR-4723-3p, hsa-miR-6828-5p, hsa-miR-5787, hsa-miR-6127, hsa-miR-585-5p, hsa-let-7a-3p, hsa-miR-181d-5p, hsa-miR-518e-5p, hsa-miR-6823-3p, hsa-let-7e-5p, hsa-miR-6780a-5p, hsa-miR-4433a-5p, hsa-miR-6802-3p, hsa-miR-1-3p, hsa-miR-30c-2-3p, hsa-miR-95-5p, hsa-miR-4799-3p, hsa-miR-7113-3p, hsa-miR-6513-5p,
hsa-miR-583, hsa-miR-29c-3p, hsa-miR-142-3p, hsa-miR-548ai, hsa-miR-103a-3p, hsa-miR-550a-5p, hsa-miR-4638-5p, hsa-miR-3651, hsa-miR-4267, hsa-miR-136-3p, hsa-miR-640, hsa-miR-29b-3p, hsa-miR-518f-5p, hsa-miR-195-5p, hsa-miR-6499-3p, hsa-miR-2682-3p, hsa-miR-595, hsa-miR-654-3p, hsa-miR-369-3p, hsa-miR-890, hsa-miR-5684, hsa-miR-6889-3p, hsa-miR-4314, hsa-miR-488-5p, hsa-miR-3123,
hsa-miR-30e-5p, hsa-miR-7109-5p, hsa-miR-7111-5p, hsa-miR-544b, hsa-miR-4538, hsa-miR-6825-5p, hsa-miR-548z, hsa-miR-6884-5p, hsa-miR-509-3-5p, hsa-miR-3159, hsa-miR-6503-3p, hsa-miR-5193, hsa-miR-4322, hsa-miR-1827, hsa-miR-6754-5p, hsa-miR-135b-3p, hsa-miR-625-3p, hsa-miR-3136-5p, hsa-miR-648, hsa-miR-3649, hsa-miR-587, hsa-miR-33b-5p, hsa-miR-4524a-3p, hsa-miR-6875-3p, hsa-miR-506-5p,
hsa-miR-6824-5p, hsa-miR-1293, hsa-miR-526b-5p, hsa-miR-4728-3p, hsa-miR-603, hsa-miR-10b-5p, hsa-miR-1297, hsa-miR-4735-5p, hsa-miR-6829-3p, hsa-miR-134-5p, hsa-miR-5002-5p, hsa-miR-548h-3p, hsa-miR-3194-3p, hsa-miR-2355-3p, hsa-miR-6847-5p, hsa-miR-7150, hsa-miR-6730-3p, hsa-miR-4683, hsa-miR-9-3p, hsa-miR-6846-3p, hsa-miR-6756-3p, hsa-miR-519b-5p, hsa-miR-4427, hsa-miR-4519, hsa-miR-2355-5p,
hsa-miR-490-3p, hsa-miR-6771-3p, hsa-miR-4726-3p, hsa-miR-4703-3p, hsa-miR-137-3p, hsa-miR-4642, hsa-miR-7162-3p, hsa-miR-215-5p, hsa-miR-548at-5p, hsa-miR-6845-3p, hsa-miR-6747-5p, hsa-miR-6861-5p, hsa-miR-188-5p, hsa-miR-7155-3p, hsa-miR-99b-3p, hsa-miR-1299, hsa-miR-5000-3p, hsa-miR-302f, hsa-miR-3145-3p, hsa-miR-1277-3p, hsa-miR-3173-5p, hsa-miR-3074-5p, hsa-miR-214-3p, hsa-miR-4646-5p, hsa-miR-203b-5p,
hsa-miR-6792-3p, hsa-miR-5196-3p, hsa-miR-6798-5p, hsa-miR-4482-3p, hsa-miR-1185-2-3p, hsa-miR-4491, hsa-miR-378c, hsa-miR-3144-3p, hsa-miR-3202, hsa-miR-6822-5p, hsa-miR-1272, hsa-miR-30b-5p, hsa-miR-20b-5p, hsa-miR-4772-5p, hsa-miR-1233-5p, hsa-miR-936, hsa-miR-24-3p, hsa-miR-6077, hsa-miR-548ax, hsa-miR-373-5p, hsa-miR-6833-3p, hsa-miR-218-2-3p, hsa-miR-548x-3p, hsa-miR-204-3p, hsa-miR-4473,
hsa-miR-149-3p, hsa-miR-7845-5p, hsa-miR-520h, hsa-miR-425-5p, hsa-miR-136-5p, hsa-miR-1207-3p, hsa-miR-3173-3p, hsa-miR-6881-3p, hsa-miR-302e, hsa-miR-548g-5p, hsa-miR-548ap-3p, hsa-miR-591, hsa-miR-518a-5p, hsa-miR-1245b-5p, hsa-miR-6795-5p, hsa-miR-548j-3p, hsa-miR-455-5p, hsa-miR-181a-5p, hsa-miR-660-5p, hsa-miR-4293, hsa-miR-4457, hsa-miR-1208, hsa-miR-6800-5p, hsa-miR-3146, hsa-miR-6510-3p,
hsa-miR-6501-3p, hsa-miR-661, hsa-miR-449a, hsa-miR-1229-5p, hsa-miR-4310, hsa-miR-921, hsa-miR-20a-5p, hsa-miR-6739-5p, hsa-miR-541-5p, hsa-miR-3136-3p, hsa-miR-1226-3p, hsa-miR-331-3p, hsa-miR-19b-1-5p, hsa-miR-4634, hsa-miR-664a-3p, hsa-miR-4763-3p, hsa-miR-449c-5p, hsa-miR-5197-3p, hsa-miR-548w, hsa-miR-1228-3p, hsa-miR-4421, hsa-miR-298, hsa-miR-6853-3p, hsa-miR-4779, hsa-miR-616-5p,
hsa-miR-5585-3p, hsa-miR-519a-5p, hsa-miR-650, hsa-miR-5571-5p, hsa-miR-539-3p, hsa-miR-548au-5p, hsa-miR-1290, hsa-miR-552-3p, hsa-miR-4696, hsa-miR-6873-3p, hsa-miR-212-3p, hsa-miR-375-3p, hsa-miR-6501-5p, hsa-miR-6738-5p, hsa-miR-138-5p, hsa-miR-6852-3p, hsa-miR-6812-5p, hsa-miR-6827-3p, hsa-miR-6083, hsa-miR-4693-3p, hsa-miR-4652-3p, hsa-miR-3164, hsa-miR-6859-3p, hsa-miR-877-3p, hsa-miR-4652-5p,
hsa-miR-610, hsa-miR-6849-5p, hsa-miR-330-3p, hsa-miR-4649-5p, hsa-miR-6855-5p, hsa-miR-598-3p, hsa-miR-511-5p, hsa-miR-98-5p, hsa-miR-320d, hsa-miR-574-5p, hsa-miR-4775, hsa-miR-548ag, hsa-miR-760, hsa-miR-483-5p, hsa-miR-4680-3p, hsa-miR-204-5p, hsa-miR-4432, hsa-miR-4670-3p, hsa-miR-6780b-5p, hsa-miR-4743-3p, hsa-miR-6862-5p, hsa-miR-188-3p, hsa-miR-4291, hsa-miR-4316, hsa-miR-4436a,
hsa-miR-4420, hsa-miR-216b-3p, hsa-miR-130b-3p, hsa-miR-17-5p, hsa-miR-1179, hsa-miR-5699-5p, hsa-miR-4729, hsa-miR-548n, hsa-miR-224-5p, hsa-miR-216a-5p, hsa-miR-4687-5p, hsa-miR-920, hsa-miR-4797-5p, hsa-miR-5089-3p, hsa-miR-3941, hsa-miR-181c-5p, hsa-miR-8071, hsa-miR-6511b-3p, hsa-miR-1915-5p, hsa-miR-181a-2-3p, hsa-miR-6799-5p, hsa-miR-450a-2-3p, hsa-miR-4741, hsa-miR-663b, hsa-miR-4281,
hsa-miR-4522, hsa-miR-208b-5p, hsa-miR-631, hsa-miR-6129, hsa-miR-590-5p, hsa-miR-4500, hsa-miR-6874-5p, hsa-miR-657, hsa-miR-4450, hsa-miR-6751-5p, hsa-miR-5087, hsa-miR-3689f, hsa-let-7b-5p, hsa-miR-548a-3p, hsa-miR-4778-3p, hsa-miR-485-3p, hsa-miR-4478, hsa-miR-2467-5p, hsa-miR-224-3p, hsa-miR-15b-5p, hsa-miR-3152-5p, hsa-miR-5699-3p, hsa-miR-597-5p, hsa-miR-4671-3p, hsa-miR-7844-5p,
hsa-miR-149-5p, hsa-miR-4690-3p, hsa-miR-30c-1-3p, hsa-miR-130a-3p, hsa-miR-1255b-2-3p, hsa-miR-4285, hsa-miR-6749-3p, hsa-miR-324-5p, hsa-miR-4429, hsa-miR-4678, hsa-miR-6811-5p, hsa-miR-3133, hsa-miR-4471, hsa-miR-523-5p, hsa-miR-16-5p, hsa-miR-4424, hsa-miR-3940-5p, hsa-miR-604, hsa-miR-3141, hsa-miR-3612, hsa-miR-363-3p, hsa-miR-32-5p, hsa-miR-4733-3p, hsa-miR-1913, hsa-miR-219b-5p,
hsa-miR-4294, hsa-miR-515-5p, hsa-miR-6830-3p, hsa-miR-3156-5p, hsa-miR-548aj-5p, hsa-miR-6860, hsa-miR-4299, hsa-let-7i-3p, hsa-miR-6851-5p, hsa-miR-154-3p, hsa-miR-4760-5p, hsa-miR-190b-5p, hsa-miR-499b-5p, hsa-miR-141-3p, hsa-miR-548av-5p, hsa-miR-1279, hsa-miR-3126-5p, hsa-miR-6718-5p, hsa-miR-127-5p, hsa-miR-4684-3p, hsa-miR-148a-5p, hsa-miR-519d-5p, hsa-miR-708-5p, hsa-miR-520f-5p, hsa-miR-4325,
hsa-miR-548d-3p, hsa-miR-4635, hsa-miR-3924, hsa-miR-432-5p, hsa-miR-645, hsa-miR-34b-5p, hsa-miR-122b-3p, hsa-miR-769-3p, hsa-miR-6878-5p, hsa-miR-1262, hsa-miR-212-5p, hsa-miR-6894-5p, hsa-miR-6836-3p, hsa-miR-649, hsa-miR-3646, hsa-miR-3171, hsa-miR-124-5p, hsa-miR-155-3p, hsa-miR-514b-3p, hsa-let-7g-3p, hsa-miR-345-3p, hsa-miR-4446-5p, hsa-miR-6891-5p, hsa-miR-4707-3p, hsa-miR-6797-5p,
hsa-miR-545-5p, hsa-miR-4688, hsa-miR-1258, hsa-miR-622, hsa-miR-6819-3p, hsa-miR-7114-5p, hsa-miR-4283, hsa-miR-6753-5p, hsa-miR-4803, hsa-miR-616-3p, hsa-miR-101-5p, hsa-miR-3190-3p, hsa-miR-4528, hsa-miR-606, hsa-miR-4649-3p, hsa-miR-6867-3p, hsa-miR-3617-3p, hsa-miR-6720-5p, hsa-miR-5189-5p, hsa-miR-4313, hsa-miR-609, hsa-miR-3617-5p, hsa-miR-4475, hsa-miR-8068, hsa-miR-1909-3p,
hsa-miR-3125, hsa-miR-7109-3p, hsa-miR-4668-5p, hsa-miR-1294, hsa-miR-6086, hsa-miR-558, hsa-miR-196b-3p, hsa-miR-6806-5p, hsa-miR-548q, hsa-miR-34a-5p, hsa-miR-6894-3p, hsa-miR-548aa, hsa-miR-3664-3p, hsa-miR-181b-3p, hsa-miR-644a, hsa-miR-6504-3p, hsa-miR-6722-3p, hsa-miR-3616-5p, hsa-miR-328-3p, hsa-miR-194-5p, hsa-miR-106b-5p, hsa-miR-548bb-3p, hsa-miR-4757-5p, hsa-miR-7843-3p, hsa-miR-4448,
hsa-miR-130b-5p, hsa-miR-5581-5p, hsa-miR-365b-5p, hsa-miR-4715-3p, hsa-miR-744-5p, hsa-miR-6823-5p, hsa-miR-514b-5p, hsa-miR-4650-3p, hsa-miR-5187-5p, hsa-miR-3150a-3p, hsa-miR-5011-5p, hsa-miR-15a-5p, hsa-miR-3155b, hsa-miR-6500-3p, hsa-miR-7114-3p, hsa-miR-4704-3p, hsa-miR-628-3p, hsa-miR-513a-5p, hsa-miR-625-5p, hsa-miR-3679-5p, hsa-miR-518d-5p, hsa-miR-548k, hsa-miR-454-3p, hsa-miR-4686, hsa-miR-3620-5p,
hsa-miR-214-5p, hsa-miR-507, hsa-miR-7112-3p, hsa-miR-4477b, hsa-miR-3681-3p, hsa-miR-101-3p, hsa-miR-6516-3p, hsa-miR-4468, hsa-miR-5692c, hsa-miR-3196, hsa-miR-4999-5p, hsa-miR-1207-5p, hsa-miR-875-5p, hsa-miR-6134, hsa-miR-374c-3p, hsa-miR-2861, hsa-miR-184, hsa-miR-196a-5p, hsa-miR-98-3p, hsa-miR-4292, hsa-miR-4529-5p, hsa-miR-4296, hsa-miR-19a-3p, hsa-miR-4783-5p, hsa-miR-216b-5p,
hsa-miR-373-3p, hsa-miR-7849-3p, hsa-miR-499a-5p, hsa-miR-4474-3p, hsa-miR-548h-5p, hsa-miR-145-3p, hsa-miR-675-3p, hsa-miR-6784-3p, hsa-miR-548c-5p, hsa-miR-6750-3p, hsa-miR-379-3p, hsa-miR-376a-2-5p, hsa-miR-3119, hsa-miR-371a-5p, hsa-miR-7843-5p, hsa-miR-4446-3p, hsa-miR-1283, hsa-miR-1260b, hsa-miR-216a-3p, hsa-miR-520a-5p, hsa-miR-3151-3p, hsa-miR-6761-3p, hsa-miR-6791-5p, hsa-miR-4658, hsa-miR-3620-3p,
hsa-miR-200c-3p, hsa-miR-7856-5p, hsa-miR-935, hsa-miR-27b-3p, hsa-miR-30d-3p, hsa-miR-1180-3p, hsa-miR-576-5p, hsa-miR-7110-3p, hsa-miR-135a-3p, hsa-miR-6768-3p, hsa-miR-6862-3p, hsa-miR-2392, hsa-miR-6809-3p, hsa-miR-548g-3p, hsa-miR-4724-5p, hsa-miR-4633-3p, hsa-miR-525-5p, hsa-miR-6727-3p, hsa-miR-4715-5p, hsa-miR-3158-5p, hsa-miR-5188, hsa-miR-6757-5p, hsa-miR-4768-3p, hsa-miR-4264, hsa-miR-6734-3p
